Organism: Homo sapiens
Source: Enrichr library GO Molecular Function 2026
Set type: genes annotated to a Gene Ontology molecular function
Resource: http://www.geneontology.org/

Genes (32):
- GRIN3A (glutamate ionotropic receptor NMDA type subunit 3A)
- KCND2 (potassium voltage-gated channel subfamily D member 2)
- PKD2 (polycystin 2, transient receptor potential cation channel)
- VDAC1 (voltage dependent anion channel 1)
- HCN1 (hyperpolarization activated cyclic nucleotide gated potassium channel 1)
- TMEM43 (transmembrane protein 43)
- TMEM109 (transmembrane protein 109)
- CACNA1E (calcium voltage-gated channel subunit alpha1 E)
- GRIN2B (glutamate ionotropic receptor NMDA type subunit 2B)
- SCN1A (sodium voltage-gated channel alpha subunit 1)
- CALHM1 (calcium homeostasis modulator 1)
- KCNQ3 (potassium voltage-gated channel subfamily Q member 3)
- GRIN2A (glutamate ionotropic receptor NMDA type subunit 2A)
- GRIN2D (glutamate ionotropic receptor NMDA type subunit 2D)
- HVCN1 (hydrogen voltage gated channel 1)
- KCNJ11 (potassium inwardly rectifying channel subfamily J member 11)
- KCNK15 (potassium two pore domain channel subfamily K member 15)
- GRIN1 (glutamate ionotropic receptor NMDA type subunit 1)
- GRIN2C (glutamate ionotropic receptor NMDA type subunit 2C)
- CALHM3 (calcium homeostasis modulator 3)
- GPHRA (golgi pH regulator A)
- VDAC3 (voltage dependent anion channel 3)
- VDAC2 (voltage dependent anion channel 2)
- TMEM87A (transmembrane protein 87A)
- GPHRB (golgi pH regulator B)
- KCNJ8 (potassium inwardly rectifying channel subfamily J member 8)
- GRIN3B (glutamate ionotropic receptor NMDA type subunit 3B)
- KCNQ2 (potassium voltage-gated channel subfamily Q member 2)
- ANO6 (anoctamin 6)
- KCNA3 (potassium voltage-gated channel subfamily A member 3)
- CACNA1H (calcium voltage-gated channel subunit alpha1 H)
- SLC17A3 (solute carrier family 17 member 3)

Gene set: Voltage-gated Monoatomic Ion Channel Activity (GO:0005244)
